Transcription factor: ZSCAN9 (zinc finger and SCAN domain containing 9)
Species: Homo sapiens
Database: ChEA3 tissue library, hematopoietic
Content: genes co-expressed with the factor in samples of this tissue

Co-expressed genes (300):
CTC-394G3.2, OR2A1, RP11-411B10.8, YWHAEP3, VN1R88P, PMCH, GPR55, RP11-1072C15.1, RP11-667M19.4, MTND2P15, FTH1P14, CCR12P, IL36R, GSX1, RP11-145A3.4, RP11-5N19.3, MRPL40P1, MRGPRD, OR10G7, PPIAP27, RP11-483E23.4, LPAR5, AC003973.1, RP4-800M22.1, RP11-274M17.1,
HMGB3P30, MTTP, ARL4D, ZNF658B, CEACAMP1, HMGB3P26, RPL39P26, CENPF, DAZ4, KLKB1, RP11-332O19.2, CTD-2331H12.5, OR2AK2, DEPDC1, AF196972.10, SETP1, OR52P1, CATSPER4, TRBV5-8, ZNF98, RP11-31H5.1, AC079741.2, RPS15AP32, CTD-2244C20.1, NUDC,
RPL21P43, SERINC4, DNAJC11, ASPM, ZKSCAN7P1, RP11-468E2.1, GOT2P2, COL4A4, FRMD8P1, RP11-1084J3.3, XXBAC-BPG181B23.6, OR6D1P, AC002429.4, SERTM2, RP11-507K12.1, DPRXP3, HINT1P2, SOD1P3, DNAJC30, CTD-2054H24.1, RAB40AL, ATXN7L1, AC005336.4, RP11-72I2.1, TPT1P10,
TATDN2P1, CRELD1, NPPC, PPIAP33, IFIH1, PGAM3P, HMGB3P16, GCNT2P1, RP11-1042B17.2, CDRT15P10, PPIAP19, COX6B1P2, KIF20B, RP11-1259L22.2, RP11-960H2.1, BP-2171C21.4, B4GALT7, MTND4P23, ZCCHC18, RP11-146F11.2, TAS2R9, TMEM121, LATS2, ARL6IP1P3, PIK3R4,
ZNF286A, STOML3, RPL9P30, DUSP12P1, RP11-2P2.1, RSL24D1P6, RP11-73M18.11, HIVEP1, LY6G6C, MRGBP, POLR1C, MASTL, RP11-334E6.4, TDGP1, GJA1P1, RNASE13, MRPL58, MSANTD2, RP11-422P24.9, AC006116.22, RP11-252A24.8, CTA-150C2.20, TRMT2A, BNIP3P5, CRYGA,
HARS2, FAM204CP, HNRNPH1P1, STYXL1, CTD-2509G16.1, ZC3HC1, RP11-214N16.2, SETD6, FTH1P3, APAF1, TRAPPC6B, MATR3, RP11-812E19.13, WNT7A, MAD2L1BP, MTX3, CNTRL, CAB39L, CCDC88C, RP11-244H3.4, ELMOD2, HNRNPA1P68, CTD-3145H4.1, RP11-227H4.1, RHOQP1,
ENC1, RP11-379K17.2, HMGB3P6, ELF1, LYPD3, RP11-208G20.3, ZFYVE27, LCN8, CTC-312O10.2, CBX3P8, RP11-439I14.1, AC016753.1, DXO, FAM24B, SHROOM2P1, RP11-220I1.4, RP11-350D17.3, VAMP3, HNRNPCP6, CETN4P, FTSJ1, RP1-164F3.8, SDHA, NAP1L2, OR7E28P,
AL358113.1, LKAAEAR1, RAD21, SLC24A5, OR52U1P, RP11-39H3.1, CRMP1, CDC42P3, RP11-312J18.3, CDC20P1, FCF1P1, BBS7, HMGB1P15, TCAF2, PSMD10, H3P44, ZNF883, HTR2A, MAP3K14, ARL2BPP2, DDX10, KRT9, BNIP3P29, CBX3P5, RP11-34P13.15,
NCAPGP2, ZNF582, PPP1R14BP3, CNN3P1, IFI27L1, RPL23AP26, ZNF440, TRIP6, NRBF2P1, KB-226F1.4, CAD, RSL24D1P5, TRAV19, TUBBP10, DELE1, IK, MCTS2, FER1L6, ITGA2, SERPINA2, RP11-334E6.2, CNOT1, MBLAC1, SENP6, RPL31P58,
OR7E36P, AC006116.20, ST8SIA6, RP11-950K24.2, CKS2, AAAS, SLC7A13, IL17F, HNRNPA1P5, RP11-483E23.2, MT-ND1, TOP2A, CTD-2015H6.2, CCDC138, UBTD1, RP11-2J18.1, ABCF2, ADH1A, HNRNPA1P19, WNK2, VCX3B, CHMP3, ALOXE3, RPL29P3, RPL7L1P4,
ADH5P4, AMY1B, CLDN20, SDHAP3, RRAGB, PHLDA3, CYCSP43, FBXO36, CCDC144NL, RP11-90H3.1, KYAT1, RP11-201O14.1, NUDT5, TRMU, AMY1A, PYGM, CMB9-22P13.1, RPL35AP33, ZNF300, CTD-2027G2.1, CCDC134, RP11-266L9.6, SELENOO, RP11-149F8.3, WARS1,
C1DP5, RP11-384C12.1, RPS15AP40, CLK3P2, RP13-483F6.2, IFT52, SMPDL3B, SLC66A1LP, RP13-644M16.2, CCNB1IP1, SH3GLB1, DCAF17, SHLD2P3, COPG2, RP11-23J9.7, RPL35P6, PMFBP1, TTYH2, PSIP1, LZTR1, SDHDP6, PITPNA, LONRF1, CCDC73, GALNT14
